Organism: Homo sapiens
Source: GeneSigDB
Tissue: Intestine
Study organism: Human
Platform: Custom cDNA Array
Source paper: PMID 12460921, Table11

Genes (57):
- ABHD16A (abhydrolase domain containing 16A, phospholipase)
- ACP6 (acid phosphatase 6, lysophosphatidic)
- AFG2B (AAA ATPase AFG2B)
- AMIGO2 (adhesion molecule with Ig like domain 2)
- BCL2 (BCL2 apoptosis regulator)
- CCNC (cyclin C)
- CDH3 (cadherin 3)
- CHGB (chromogranin B)
- CHST1 (carbohydrate sulfotransferase 1)
- COMMD7 (COMM domain containing 7)
- CXXC5 (CXXC finger protein 5)
- DNM1L (dynamin 1L)
- EIF3B (eukaryotic translation initiation factor 3 subunit B)
- ENC1 (ectodermal-neural cortex 1)
- FAM220A (family with sequence similarity 220 member A)
- FHL3 (four and a half LIM domains 3)
- GDF15 (growth differentiation factor 15)
- GFRA2 (GDNF family receptor alpha 2)
- GPR162 (G protein-coupled receptor 162)
- HGF (hepatocyte growth factor)
- HOXB7 (homeobox B7)
- HRG (histidine rich glycoprotein)
- HRH1 (histamine receptor H1)
- HSF4 (heat shock transcription factor 4)
- HSPA9 (heat shock protein family A (Hsp70) member 9)
- IFITM2 (interferon induced transmembrane protein 2)
- IGSF11 (immunoglobulin superfamily member 11)
- INPP5E (inositol polyphosphate-5-phosphatase E)
- IRF7 (interferon regulatory factor 7)
- LAPTM4B (lysosomal protein transmembrane 4 beta)
- LHX1 (LIM homeobox 1)
- LY6E (lymphocyte antigen 6 family member E)
- MMP19 (matrix metallopeptidase 19)
- MYBPC2 (myosin binding protein C2)
- NFIL3 (nuclear factor, interleukin 3 regulated)
- NME1 (NME/NM23 nucleoside diphosphate kinase 1)
- PLEK2 (pleckstrin 2)
- PRKDC (protein kinase, DNA-activated, catalytic subunit)
- PROCR (protein C receptor)
- PRPS1 (phosphoribosyl pyrophosphate synthetase 1)
- RAB4B (RAB4B, member RAS oncogene family)
- RPA3 (replication protein A3)
- RPL10 (ribosomal protein L10)
- RUVBL1 (RuvB like AAA ATPase 1)
- SCD (stearoyl-CoA desaturase)
- SERPING1 (serpin family G member 1)
- SLC16A1 (solute carrier family 16 member 1)
- SLC16A2 (solute carrier family 16 member 2)
- SLC25A4 (solute carrier family 25 member 4)
- SLC2A1 (solute carrier family 2 member 1)
- SOX9 (SRY-box transcription factor 9)
- SRPX (sushi repeat containing protein X-linked)
- SULF2 (sulfatase 2)
- TAP1 (transporter 1, ATP binding cassette subfamily B member)
- TFRC (transferrin receptor)
- WDR27 (WD repeat domain 27)
- WFDC2 (WAP four-disulfide core domain 2)

Signature: Intestine_Hasegawa02_61genes
Table 1 Genes commonly up-regulated (Up) in intestinal gastric cancers a Gene functions were summarized from literature sources or according to LocusLink in NCBI (www.ncbi.nlm.nih.gov/LocusLink). b GeneBank accession number. c Median  25 and 75 percentile values of log2 transformed expression ratio of gastric cancer cases. d Permutational P values calculated as described previously (13) were indicated.
